Relations of Homo sapiens U2SURP in curated interaction databases, through Pathway Commons

U2SURP interacts with ACE2 (BioGRID) [PMID 36057605]; ACTC1 (BioGRID) [PMID 30890647]; ADARB1 (BioGRID) [PMID 32433965]; ALDH18A1 (BioGRID) [PMID 24981860]; ANAPC15 (BioGRID) [PMID 33961781]; APOBEC3D (BioGRID) [PMID 33961781]; AR (BioGRID) [PMID 33640491, 35785414]; ARIH1 (BioGRID) [PMID 35831314]; ATF1 (BioGRID) [PMID 29884807]; AURKA (BioGRID) [PMID 32989298]; BAP1 (BioGRID) [PMID 35446349]; BARD1 (BioGRID) [PMID 22990118]; BIRC3 (BioGRID) [PMID 30948266]; BMI1 (IntAct) [PMID 34316702]; BRD4 (BioGRID) [PMID 31239290]; BRD7 (BioGRID) [PMID 30940648]; CAND1 (IntAct/BioGRID) [PMID 21145461]; CASP8 (IntAct) [PMID 34591642]; CCDC97 (BioGRID) [PMID 33961781]; CCNF (BioGRID) [PMID 36114006]; CD2BP2 (BioGRID) [PMID 28561026]; CDC5L (IntAct/BioGRID) [PMID 20467437]; CFTR (IntAct) [PMID 36012204]; CHD3 (BioGRID) [PMID 28977666]; CHD4 (BioGRID) [PMID 28977666].
U2SURP interacts with CHERP (IntAct/BioGRID/HPRD) [PMID 12234937, 24981860, 26344197, 30021884, 35271311, 35831314]; CIC (BioGRID) [PMID 29844126]; COMMD1 (BioGRID) [PMID 35271311]; COMMD2 (BioGRID) [PMID 35271311]; COMMD4 (BioGRID) [PMID 35271311]; COMMD6 (BioGRID) [PMID 35271311]; COPS5 (IntAct/BioGRID) [PMID 21145461]; CSNK2B (BioGRID) [PMID 35271311]; CSTF2T (IntAct/BioGRID) [PMID 28514442, 33961781]; CTBP1 (IntAct) [PMID 31041561]; CTNNBL1 (IntAct/BioGRID) [PMID 22365833]; CUL1 (IntAct/BioGRID) [PMID 21145461]; CUL3 (IntAct/BioGRID) [PMID 21145461]; CUL7 (BioGRID) [PMID 24711643]; CYLD (BioGRID) [PMID 27591049]; DCLRE1A (IntAct/BioGRID) [PMID 30021884]; DCPS (BioGRID) [PMID 29478914]; DDB1 (BioGRID) [PMID 35271311]; DDRGK1 (BioGRID) [PMID 32807901]; DDX21 (BioGRID) [PMID 35271311]; DDX23 (BioGRID) [PMID 34079125]; DDX41 (IntAct) [PMID 25920683]; DDX42 (IntAct/BioGRID) [PMID 22365833]; DDX46 (BioGRID) [PMID 35831314]; DHX15 (BioGRID/HPRD) [PMID 12234937, 35271311, 35831314].
U2SURP interacts with DHX8 (BioGRID) [PMID 34079125]; DHX9 (BioGRID) [PMID 35271311]; DKC1 (BioGRID) [PMID 35271311]; DNAJC8 (BioGRID/HPRD) [PMID 12234937, 35271311, 35831314]; DOT1L (BioGRID) [PMID 35850772]; DPF3 (BioGRID) [PMID 35945219]; DROSHA (BioGRID) [PMID 24778252]; E2F1 (IntAct) [PMID 34591642]; E2F4 (BioGRID) [PMID 35253629]; EFTUD2 (BioGRID) [PMID 28515276]; ELOA (BioGRID) [PMID 33298525]; EP300 (BioGRID) [PMID 30110629, 33742100]; EPB41L3 (BioGRID) [PMID 24981860]; ERP44 (BioGRID) [PMID 24981860]; ESR1 (IntAct/BioGRID) [PMID 21182205, 23403292]; ETF1 (BioGRID) [PMID 35271311]; FBP1 (BioGRID) [PMID 32041737]; FBXO32 (BioGRID) [PMID 33462405]; FGF13 (BioGRID) [PMID 33961781]; FGF17 (BioGRID) [PMID 33961781]; FGFR2 (IntAct/BioGRID) [PMID 28514442, 33961781]; FGFR3 (IntAct) [PMID 34591642]; FOLR1 (BioGRID) [PMID 34185411]; FUS (IntAct/BioGRID) [PMID 27460707, 29884807]; GABARAP (IntAct) [PMID 20562859].
U2SURP interacts with GABARAPL1 (IntAct) [PMID 20562859]; GDI1 (BioGRID) [PMID 35271311]; GNL3 (BioGRID) [PMID 35271311]; GPATCH11 (BioGRID) [PMID 35271311]; GRK5 (BioGRID) [PMID 22952844]; GRWD1 (BioGRID) [PMID 29991511]; GSK3A (BioGRID) [PMID 27684187]; GSPT1 (BioGRID) [PMID 35271311]; GSPT2 (BioGRID) [PMID 33961781]; GTF2F1 (BioGRID) [PMID 35831314]; H1-1 (BioGRID) [PMID 33961781]; H1-3 (BioGRID) [PMID 33961781]; H1-4 (BioGRID) [PMID 35831314]; H1-5 (BioGRID) [PMID 33961781]; H1-6 (IntAct/BioGRID) [PMID 28514442, 33961781]; H2AC11 (BioGRID) [PMID 33961781]; H2AC13 (BioGRID) [PMID 33961781]; H2AC14 (BioGRID) [PMID 35831314]; H2AC15 (BioGRID) [PMID 33961781]; H2AC16 (BioGRID) [PMID 33961781]; H2AC17 (BioGRID) [PMID 33961781]; H2AC4 (BioGRID) [PMID 33961781]; H2AC8 (BioGRID) [PMID 33961781]; H3C1 (BioGRID) [PMID 26527279]; H3C10 (BioGRID) [PMID 26527279].
U2SURP interacts with H3C11 (BioGRID) [PMID 26527279]; H3C12 (BioGRID) [PMID 26527279]; H3C2 (BioGRID) [PMID 26527279]; H3C3 (BioGRID) [PMID 26527279]; H3C4 (BioGRID) [PMID 26527279]; H3C6 (BioGRID) [PMID 26527279]; H3C7 (BioGRID) [PMID 26527279]; H3C8 (BioGRID) [PMID 26527279]; H4C1 (BioGRID) [PMID 27248496, 30804502]; H4C11 (BioGRID) [PMID 27248496, 30804502]; H4C12 (BioGRID) [PMID 27248496, 30804502]; H4C13 (BioGRID) [PMID 27248496, 30804502]; H4C14 (BioGRID) [PMID 27248496, 30804502]; H4C15 (BioGRID) [PMID 27248496, 30804502]; H4C16 (BioGRID) [PMID 27248496, 30804502]; H4C2 (BioGRID) [PMID 27248496, 30804502]; H4C3 (BioGRID) [PMID 27248496, 30804502]; H4C4 (BioGRID) [PMID 27248496, 30804502]; H4C5 (BioGRID) [PMID 27248496, 30804502]; H4C6 (BioGRID) [PMID 27248496, 30804502]; H4C8 (BioGRID) [PMID 27248496, 30804502]; H4C9 (BioGRID) [PMID 27248496, 30804502]; HADHA (BioGRID) [PMID 35831314]; HAPSTR1 (BioGRID) [PMID 35776542]; HBS1L (HPRD) [PMID 12234937].
U2SURP interacts with HECTD1 (BioGRID) [PMID 29511261]; HERC2 (BioGRID) [PMID 29511261]; HMG20B (BioGRID) [PMID 35831314]; HNRNPCL2 (BioGRID) [PMID 33961781]; HNRNPL (BioGRID) [PMID 35271311]; HNRNPUL2 (BioGRID) [PMID 33961781]; HSPD1 (BioGRID/HPRD) [PMID 12234937, 35831314]; IFI16 (BioGRID) [PMID 31665637]; IFITM3 (HPRD) [PMID 12234937]; JMJD6 (IntAct/BioGRID) [PMID 28514442, 33961781]; JUN (IntAct) [PMID 25609649]; KDF1 (BioGRID) [PMID 32239614]; KIFBP (BioGRID) [PMID 35831314]; KRR1 (BioGRID) [PMID 33961781]; LARP4B (BioGRID) [PMID 33961781]; LARP7 (BioGRID) [PMID 33961781]; LATS1 (BioGRID) [PMID 35941108]; LIN28A (IntAct/BioGRID) [PMID 33961781, 34816099]; LIN28B (BioGRID) [PMID 33961781]; LINC02910 (BioGRID) [PMID 33961781]; LMNA (BioGRID) [PMID 22412018]; LRRK2 (IntAct/BioGRID) [PMID 31046837]; MACROH2A1 (BioGRID) [PMID 35831314]; MAP1LC3B (BioGRID) [PMID 33545068]; MCM5 (BioGRID) [PMID 24981860].
U2SURP interacts with MDC1 (BioGRID) [PMID 22990118]; MED19 (IntAct) [PMID 15175163]; MED29 (IntAct) [PMID 15175163]; MED9 (IntAct) [PMID 15175163]; MEN1 (BioGRID) [PMID 35850772]; METTL14 (IntAct/BioGRID) [PMID 29507755]; MFAP1 (BioGRID) [PMID 22939629]; MIR1-1 (BioGRID) [PMID 28431233]; MIR106A (BioGRID) [PMID 28431233]; MIR106B (BioGRID) [PMID 28431233]; MIR107 (BioGRID) [PMID 28431233]; MIR10B (BioGRID) [PMID 28431233]; MIR128-1 (BioGRID) [PMID 28431233]; MIR128-2 (BioGRID) [PMID 28431233]; MIR138-1 (BioGRID) [PMID 28431233]; MIR138-2 (BioGRID) [PMID 28431233]; MIR143 (BioGRID) [PMID 28431233]; MIR145 (BioGRID) [PMID 28431233]; MIR155 (BioGRID) [PMID 28431233]; MIR15B (BioGRID) [PMID 28431233]; MIR18A (BioGRID) [PMID 28431233]; MIR18B (BioGRID) [PMID 28431233]; MIR199A2 (BioGRID) [PMID 28431233]; MIR19A (BioGRID) [PMID 28431233]; MIR19B1 (BioGRID) [PMID 28431233].
U2SURP interacts with MIR19B2 (BioGRID) [PMID 28431233]; MIR200B (BioGRID) [PMID 28431233]; MIR200C (BioGRID) [PMID 28431233]; MIR205 (BioGRID) [PMID 28431233]; MIR206 (BioGRID) [PMID 28431233]; MIR20B (BioGRID) [PMID 28431233]; MIR21 (BioGRID) [PMID 28431233]; MIR214 (BioGRID) [PMID 28431233]; MIR221 (BioGRID) [PMID 28431233]; MIR222 (BioGRID) [PMID 28431233]; MIR25 (BioGRID) [PMID 28431233]; MIR29C (BioGRID) [PMID 28431233]; MIR31 (BioGRID) [PMID 28431233]; MIR34A (BioGRID) [PMID 28431233]; MIR34B (BioGRID) [PMID 28431233]; MIR34C (BioGRID) [PMID 28431233]; MIR363 (BioGRID) [PMID 28431233]; MIR429 (BioGRID) [PMID 28431233]; MIR7-2 (BioGRID) [PMID 28431233]; MIR7-3 (BioGRID) [PMID 28431233]; MIR9-1 (BioGRID) [PMID 28431233]; MIR92A1 (BioGRID) [PMID 28431233]; MIR93 (BioGRID) [PMID 28431233]; MIR98 (BioGRID) [PMID 28431233]; MIRLET7A1 (BioGRID) [PMID 28431233].
U2SURP interacts with MIRLET7A2 (BioGRID) [PMID 28431233]; MIRLET7A3 (BioGRID) [PMID 28431233]; MIRLET7B (BioGRID) [PMID 28431233]; MIRLET7C (BioGRID) [PMID 28431233]; MIRLET7D (BioGRID) [PMID 28431233]; MIRLET7E (BioGRID) [PMID 28431233]; MIRLET7F1 (BioGRID) [PMID 28431233]; MIRLET7F2 (BioGRID) [PMID 28431233]; MIRLET7G (BioGRID) [PMID 28431233]; MIRLET7I (BioGRID) [PMID 28431233]; MYBBP1A (BioGRID) [PMID 33961781]; MYC (IntAct/BioGRID) [PMID 17314511, 29467282, 35013218, 36424410]; MYCN (BioGRID) [PMID 35013218]; MYO18A (BioGRID) [PMID 35831314]; MYO1C (IntAct/BioGRID) [PMID 26496610]; NAA40 (BioGRID) [PMID 33916271]; NCBP2 (IntAct) [PMID 32960270]; NCBP3 (IntAct) [PMID 32960270]; NCL (BioGRID) [PMID 27049334]; NEIL1 (BioGRID) [PMID 33961781]; NEK4 (IntAct/BioGRID) [PMID 25798074]; NR2C2 (BioGRID) [PMID 30463901]; NRG1 (HPRD) [PMID 12234937]; NTRK1 (BioGRID) [PMID 25921289]; NUPR1 (BioGRID) [PMID 32780723].
U2SURP interacts with OBSL1 (BioGRID) [PMID 24711643]; ODF2 (IntAct) [PMID 35709258]; PABPC5 (BioGRID) [PMID 33961781]; PARP1 (BioGRID) [PMID 34079125]; PAXIP1 (BioGRID) [PMID 22990118]; PCBP1 (BioGRID) [PMID 27684187]; PFKP (BioGRID) [PMID 35831314]; PHF5A (BioGRID/HPRD) [PMID 12234937, 33961781, 35831314]; PINK1 (BioGRID) [PMID 31300519]; PLEKHA4 (BioGRID) [PMID 31091453]; PLOD1 (IntAct/BioGRID) [PMID 28514442, 33961781]; PPARG (BioGRID) [PMID 30699358]; PPM1G (BioGRID) [PMID 35271311]; PRKN (BioGRID) [PMID 35256949, 35509820]; PRMT1 (BioGRID) [PMID 34728620]; PRPF40A (IntAct/BioGRID) [PMID 22365833]; PRPF6 (BioGRID) [PMID 35271311]; PRPF8 (BioGRID) [PMID 35831314]; PSMB10 (BioGRID) [PMID 35271311]; PUF60 (BioGRID) [PMID 35831314]; PURG (BioGRID) [PMID 33961781]; PYHIN1 (BioGRID) [PMID 28077445]; QPRT (BioGRID) [PMID 33961781]; RANBP2 (BioGRID) [PMID 35271311]; RBM10 (IntAct/BioGRID) [PMID 22365833].
U2SURP interacts with RBM17 (IntAct/BioGRID/HPRD) [PMID 12234937, 22365833, 24981860, 28514442, 33961781, 35271311 and 1 more]; RBM39 (BioGRID) [PMID 28302793]; RBM45 (IntAct/BioGRID) [PMID 26979993]; RBM4B (BioGRID) [PMID 33961781]; RBM5 (IntAct/BioGRID) [PMID 22365833]; RC3H1 (BioGRID) [PMID 30209976]; RC3H2 (BioGRID) [PMID 30209976]; RFX5 (BioGRID) [PMID 33961781]; RIGI (BioGRID) [PMID 32513696]; RNF113A (BioGRID) [PMID 35819319]; RPA1 (BioGRID) [PMID 24332808]; RPA2 (BioGRID) [PMID 24332808]; RPA3 (BioGRID) [PMID 24332808]; RPL13 (BioGRID) [PMID 33961781]; RPL15 (BioGRID) [PMID 33961781]; RPL23AP32 (BioGRID) [PMID 33961781]; RPL31 (BioGRID) [PMID 33961781]; RPL35 (BioGRID) [PMID 33961781]; RPL36AL (BioGRID) [PMID 33961781]; RPL4 (BioGRID) [PMID 33961781]; RPL5 (BioGRID) [PMID 35271311]; RPLP0 (BioGRID) [PMID 33961781]; RPS10 (BioGRID) [PMID 33961781]; RPS16 (BioGRID) [PMID 33961781]; RPS19 (BioGRID) [PMID 33961781, 35831314].
U2SURP interacts with RPS2 (BioGRID) [PMID 26186194, 33961781]; RPS3 (BioGRID) [PMID 33961781]; RPS8 (BioGRID) [PMID 26186194]; RPSA (BioGRID) [PMID 26186194, 33961781]; RPSA2 (BioGRID) [PMID 33961781]; RSL1D1 (BioGRID) [PMID 35271311]; RUNX1 (BioGRID) [PMID 28533407]; SF1 (IntAct) [PMID 26420826]; SF3A1 (BioGRID/HPRD) [PMID 12234937, 24981860, 26344197, 35271311, 35831314]; SF3A2 (BioGRID/HPRD) [PMID 12234937, 17332742, 35831314]; SF3A3 (BioGRID) [PMID 24981860, 35831314]; SF3B1 (BioGRID/HPRD) [PMID 12234937, 24981860, 35271311, 35831314]; SF3B2 (BioGRID) [PMID 24981860, 35271311, 35831314]; SF3B3 (BioGRID/HPRD) [PMID 12234937, 35271311, 35831314]; SF3B4 (BioGRID/HPRD) [PMID 12234937, 35831314]; SF3B5 (BioGRID/HPRD) [PMID 12234937, 35831314]; SF3B6 (BioGRID/HPRD) [PMID 12234937, 35831314]; SFSWAP (BioGRID) [PMID 33961781]; SGTA (BioGRID) [PMID 35543156]; SIRT7 (BioGRID) [PMID 22586326]; SKA3 (BioGRID) [PMID 33106477]; SMCHD1 (BioGRID) [PMID 24981860]; SMNDC1 (BioGRID/HPRD) [PMID 12234937, 33961781, 35831314]; SNAI1 (BioGRID) [PMID 29331416]; SNRNP70 (BioGRID) [PMID 29802200].
U2SURP interacts with SNRPA1 (BioGRID/HPRD) [PMID 12234937, 24981860, 33961781, 35271311, 35831314]; SNRPB (BioGRID/HPRD) [PMID 12234937, 33961781, 35831314]; SNRPB2 (BioGRID/HPRD) [PMID 12234937, 33961781, 35831314]; SNRPD1 (BioGRID/HPRD) [PMID 12234937, 35831314]; SNRPD2 (BioGRID/HPRD) [PMID 12234937, 35831314]; SNRPD3 (BioGRID/HPRD) [PMID 12234937, 35831314]; SNRPE (IntAct/BioGRID/HPRD) [PMID 12234937, 28514442, 33961781, 35831314]; SNRPF (BioGRID) [PMID 33961781]; SNRPG (BioGRID/HPRD) [PMID 12234937, 33961781]; SNW1 (IntAct/BioGRID) [PMID 20467437]; SPDL1 (BioGRID) [PMID 30258100]; SRPK2 (IntAct/BioGRID) [PMID 32707033]; SRPK3 (IntAct/BioGRID) [PMID 32707033]; SRSF1 (BioGRID/HPRD) [PMID 12234937, 35831314]; SRSF4 (BioGRID) [PMID 33961781]; SRSF5 (BioGRID) [PMID 33961781]; SRSF6 (BioGRID) [PMID 33961781]; SRSF7 (BioGRID) [PMID 33961781]; SUGP1 (BioGRID) [PMID 35271311]; SUPT5H (BioGRID) [PMID 35831314]; TAF15 (BioGRID) [PMID 29884807]; TAF4 (BioGRID) [PMID 24981860]; TARDBP (BioGRID) [PMID 20020773]; TBC1D4 (IntAct/BioGRID) [PMID 12421765]; TBK1 (BioGRID) [PMID 37506885].
U2SURP interacts with TERF2IP (BioGRID) [PMID 34079125]; TERT (BioGRID) [PMID 23741361]; TGFBR2 (BioGRID) [PMID 28443643]; TP53 (BioGRID) [PMID 32807901]; TRA2A (IntAct/BioGRID) [PMID 22365833]; TRAP1 (BioGRID/HPRD) [PMID 12234937, 35831314]; TRIM11 (BioGRID) [PMID 34767673]; TRIM21 (BioGRID) [PMID 24981860]; TRIM31 (BioGRID) [PMID 34650049]; TRIM33 (BioGRID) [PMID 36261009]; TRIM37 (BioGRID) [PMID 32908313]; TRIM50 (BioGRID) [PMID 28431233]; TRIM67 (BioGRID) [PMID 36215168]; TRIR (BioGRID) [PMID 35271311]; U2AF2 (IntAct/BioGRID) [PMID 24981860, 28514442, 33961781, 35831314]; UBE2O (BioGRID) [PMID 36273042]; UBR4 (BioGRID) [PMID 35831314]; UBR5 (BioGRID) [PMID 31365120]; UFL1 (BioGRID) [PMID 32807901]; USP10 (BioGRID) [PMID 32382008]; USP14 (BioGRID) [PMID 30425250]; USP53 (BioGRID) [PMID 35654790]; VIRMA (BioGRID) [PMID 29507755]; WASHC2A (BioGRID) [PMID 35831314]; WASHC4 (BioGRID) [PMID 35831314].
U2SURP interacts with WDFY2 (IntAct/BioGRID) [PMID 26186194, 28514442, 33961781]; WDR76 (BioGRID) [PMID 27248496]; WIF1 (BioGRID) [PMID 33961781]; WWOX (BioGRID) [PMID 24550385]; WWP2 (BioGRID) [PMID 31048545]; YBX2 (BioGRID) [PMID 33961781]; YES1 (IntAct/BioGRID) [PMID 31980649]; ZC3H18 (BioGRID) [PMID 29298432]; ZCRB1 (BioGRID) [PMID 33961781]; ZNF346 (BioGRID) [PMID 33961781]; ZRANB1 (BioGRID) [PMID 35944360]; ZRSR2 (IntAct/BioGRID) [PMID 26186194, 28514442, 33961781].
U2SURP is in a complex with ACIN1 (CORUM) [PMID 12226669]; ALYREF (CORUM) [PMID 12226669]; AQR (CORUM) [PMID 12226669]; BCAS2 (CORUM) [PMID 12226669]; BUD13 (CORUM) [PMID 12226669]; BUD31 (CORUM) [PMID 12226669]; CACTIN (CORUM) [PMID 12226669]; CD2BP2 (CORUM) [PMID 12226669]; CDC40 (CORUM) [PMID 12226669]; CDC5L (CORUM) [PMID 12226669]; CDK12 (CORUM) [PMID 12226669]; CFAP20 (CORUM) [PMID 12226669]; CHERP (CORUM) [PMID 12234937]; CIRBP (CORUM) [PMID 12226669]; CPSF6 (CORUM) [PMID 12226669]; CRNKL1 (CORUM) [PMID 12226669]; CTNNBL1 (CORUM) [PMID 12226669]; CWC15 (CORUM) [PMID 12226669]; CWC22 (CORUM) [PMID 12226669]; DDX17 (CORUM) [PMID 12226669]; DDX23 (CORUM) [PMID 12226669]; DDX39B (CORUM) [PMID 12226669]; DDX3X (CORUM) [PMID 12226669]; DDX41 (CORUM) [PMID 12226669]; DDX46 (CORUM) [PMID 12226669, 12234937].
U2SURP is in a complex with DDX5 (CORUM) [PMID 12226669]; DHX15 (CORUM) [PMID 12226669, 12234937]; DHX16 (CORUM) [PMID 12226669]; DHX38 (CORUM) [PMID 12226669]; DHX8 (CORUM) [PMID 12226669]; DHX9 (CORUM) [PMID 12226669]; DNAJC8 (CORUM) [PMID 12226669, 12234937]; EFTUD2 (CORUM) [PMID 12226669]; EIF4A3 (CORUM) [PMID 12226669]; ESS2 (CORUM) [PMID 12226669]; HMG20B (CORUM) [PMID 12234937]; HSPD1 (CORUM) [PMID 12234937]; HTATSF1 (CORUM) [PMID 12226669]; IGF2BP3 (CORUM) [PMID 12226669]; IK (CORUM) [PMID 12226669]; ISY1 (CORUM) [PMID 12226669]; LSM2 (CORUM) [PMID 12226669]; LSM3 (CORUM) [PMID 12226669]; LSM4 (CORUM) [PMID 12226669]; LSM6 (CORUM) [PMID 12226669]; LSM7 (CORUM) [PMID 12226669]; LUC7L3 (CORUM) [PMID 12226669]; MAGOH (CORUM) [PMID 12226669]; MFAP1 (CORUM) [PMID 12226669]; MOV10 (CORUM) [PMID 12226669].
U2SURP is in a complex with MTREX (CORUM) [PMID 12226669]; NCBP1 (CORUM) [PMID 12226669]; NCBP2 (CORUM) [PMID 12226669]; NUDT21 (CORUM) [PMID 12226669]; PABPC1 (CORUM) [PMID 12226669]; PAXBP1 (CORUM) [PMID 12226669]; PHF5A (CORUM) [PMID 12234937]; PLRG1 (CORUM) [PMID 12226669]; PPIE (CORUM) [PMID 12226669]; PPIH (CORUM) [PMID 12226669]; PPIL1 (CORUM) [PMID 12226669]; PPIL2 (CORUM) [PMID 12226669]; PPIL3 (CORUM) [PMID 12226669]; PPM1G (CORUM) [PMID 12226669]; PPWD1 (CORUM) [PMID 12226669]; PRP4K (CORUM) [PMID 12226669]; PRPF18 (CORUM) [PMID 12226669]; PRPF19 (CORUM) [PMID 12226669]; PRPF3 (CORUM) [PMID 12226669]; PRPF31 (CORUM) [PMID 12226669]; PRPF4 (CORUM) [PMID 12226669]; PRPF40A (CORUM) [PMID 12226669]; PRPF6 (CORUM) [PMID 12226669]; PRPF8 (CORUM) [PMID 12226669]; PUF60 (CORUM) [PMID 12226669, 12234937].
U2SURP is in a complex with RBM15 (CORUM) [PMID 12226669]; RBM17 (CORUM) [PMID 12226669, 12234937]; RBM22 (CORUM) [PMID 12226669]; RBM25 (CORUM) [PMID 12226669]; RBM39 (CORUM) [PMID 12226669]; RBM8A (CORUM) [PMID 12226669]; RNPS1 (CORUM) [PMID 12226669]; SART1 (CORUM) [PMID 12226669]; SF1 (CORUM) [PMID 12226669]; SF3A1 (CORUM) [PMID 12226669, 12234937]; SF3A2 (CORUM) [PMID 12226669, 12234937]; SF3A3 (CORUM) [PMID 12226669, 12234937]; SF3B1 (CORUM) [PMID 12226669, 12234937]; SF3B2 (CORUM) [PMID 12226669, 12234937]; SF3B3 (CORUM) [PMID 12226669, 12234937]; SF3B4 (CORUM) [PMID 12226669, 12234937]; SF3B5 (CORUM) [PMID 12234937]; SF3B6 (CORUM) [PMID 12226669, 12234937]; SLU7 (CORUM) [PMID 12226669]; SMNDC1 (CORUM) [PMID 12226669, 12234937]; SMU1 (CORUM) [PMID 12226669]; SNRNP200 (CORUM) [PMID 12226669]; SNRNP27 (CORUM) [PMID 12226669]; SNRNP40 (CORUM) [PMID 12226669]; SNRNP70 (CORUM) [PMID 12226669].
U2SURP is in a complex with SNRPA (CORUM) [PMID 12226669]; SNRPA1 (CORUM) [PMID 12226669, 12234937]; SNRPB (CORUM) [PMID 12226669, 12234937]; SNRPB2 (CORUM) [PMID 12226669, 12234937]; SNRPC (CORUM) [PMID 12226669]; SNRPD1 (CORUM) [PMID 12226669, 12234937]; SNRPD2 (CORUM) [PMID 12226669, 12234937]; SNRPD3 (CORUM) [PMID 12226669, 12234937]; SNRPE (CORUM) [PMID 12226669, 12234937]; SNRPF (CORUM) [PMID 12226669, 12234937]; SNRPG (CORUM) [PMID 12226669, 12234937]; SNU13 (CORUM) [PMID 12226669]; SNW1 (CORUM) [PMID 12226669]; SPEN (CORUM) [PMID 12226669]; SRRM1 (CORUM) [PMID 12226669]; SRRM2 (CORUM) [PMID 12226669]; SRRT (CORUM) [PMID 12226669]; SRSF1 (CORUM) [PMID 12226669, 12234937]; SRSF11 (CORUM) [PMID 12226669]; SRSF2 (CORUM) [PMID 12226669]; SRSF3 (CORUM) [PMID 12226669]; SRSF4 (CORUM) [PMID 12226669]; SRSF5 (CORUM) [PMID 12226669]; SRSF6 (CORUM) [PMID 12226669]; SRSF7 (CORUM) [PMID 12226669].
U2SURP is in a complex with SRSF9 (CORUM) [PMID 12226669]; SYF2 (CORUM) [PMID 12226669]; TCERG1 (CORUM) [PMID 12226669]; TFIP11 (CORUM) [PMID 12226669]; THOC1 (CORUM) [PMID 12226669]; THOC2 (CORUM) [PMID 12226669]; THOC3 (CORUM) [PMID 12226669]; THOC5 (CORUM) [PMID 12226669]; THOC6 (CORUM) [PMID 12226669]; THOC7 (CORUM) [PMID 12226669]; TRA2B (CORUM) [PMID 12226669]; TRAP1 (CORUM) [PMID 12234937]; TRIR (CORUM) [PMID 12226669]; TXNL4A (CORUM) [PMID 12226669]; U2AF1 (CORUM) [PMID 12226669, 12234937]; U2AF2 (CORUM) [PMID 12226669, 12234937]; USP39 (CORUM) [PMID 12226669]; VIRMA (CORUM) [PMID 12226669]; WBP11 (CORUM) [PMID 12226669]; WTAP (CORUM) [PMID 12226669]; XAB2 (CORUM) [PMID 12226669]; ZNF207 (CORUM) [PMID 12226669].